# 19286929-SuppTable2g

Organism: Homo sapiens
Source: Harmonizome dataset GeneSigDB Published Gene Signatures
Set type: PubMedID
Association: gene-PubMedID associations by PubMedID of publication reporting gene signature
Measurement: association by data aggregation

Genes (74):
- AREL1 (apoptosis resistant E3 ubiquitin protein ligase 1)
- ARIH1 (ariadne RBR E3 ubiquitin protein ligase 1)
- ATG7 (autophagy related 7)
- BRCC3 (BRCA1/BRCA2-containing complex subunit 3)
- CACYBP (calcyclin binding protein)
- CBLB (Cbl proto-oncogene B)
- CDC23 (cell division cycle 23)
- CGRRF1 (cell growth regulator with ring finger domain 1)
- CLOCK (clock circadian regulator)
- DET1 (DET1 partner of COP1 E3 ubiquitin ligase)
- DZIP3 (DAZ interacting zinc finger protein 3)
- EZH2 (enhancer of zeste 2 polycomb repressive complex 2 subunit)
- FBH1 (F-box DNA helicase 1)
- FBXL20 (F-box and leucine rich repeat protein 20)
- FBXL7 (F-box and leucine rich repeat protein 7)
- FBXO25 (F-box protein 25)
- FBXO3 (F-box protein 3)
- FBXO30 (F-box protein 30)
- FBXO9 (F-box protein 9)
- H2AC25 (H2A clustered histone 25)
- HACE1 (HECT domain and ankyrin repeat containing E3 ubiquitin protein ligase 1)
- HECTD2 (HECT domain E3 ubiquitin protein ligase 2)
- HECTD3 (HECT domain E3 ubiquitin protein ligase 3)
- HERC6 (HECT and RLD domain containing E3 ubiquitin protein ligase family member 6)
- HLTF (helicase like transcription factor)
- LNX1 (ligand of numb-protein X 1)
- LRSAM1 (leucine rich repeat and sterile alpha motif containing 1)
- LTN1 (listerin E3 ubiquitin protein ligase 1)
- MARCHF1 (membrane associated ring-CH-type finger 1)
- MDM4 (MDM4 regulator of p53)
- MEX3B (mex-3 RNA binding family member B)
- MFSD12 (major facilitator superfamily domain containing 12)
- NEDD4 (NEDD4 E3 ubiquitin protein ligase)
- NEDD4L (NEDD4 like E3 ubiquitin protein ligase)
- OTUB2 (OTU deubiquitinase, ubiquitin aldehyde binding 2)
- PIAS3 (protein inhibitor of activated STAT 3)
- PSMA8 (proteasome 20S subunit alpha 8)
- PSMD14 (proteasome 26S subunit, non-ATPase 14)
- RNF145 (ring finger protein 145)
- RNF186 (ring finger protein 186)
- RNF43 (ring finger protein 43)
- RPS27A (ribosomal protein S27a)
- RSPRY1 (ring finger and SPRY domain containing 1)
- SENP8 (SUMO peptidase family member, NEDD8 specific)
- SKP2 (S-phase kinase associated protein 2)
- TRAF2 (TNF receptor associated factor 2)
- TRIM21 (tripartite motif containing 21)
- TRIM23 (tripartite motif containing 23)
- TRIM6-TRIM34 (TRIM6-TRIM34 readthrough)
- TRIP12 (thyroid hormone receptor interactor 12)
- UBA52 (ubiquitin A-52 residue ribosomal protein fusion product 1)
- UBA6 (ubiquitin like modifier activating enzyme 6)
- UBA7 (ubiquitin like modifier activating enzyme 7)
- UBB (ubiquitin B)
- UBE2A (ubiquitin conjugating enzyme E2 A)
- UBE2D1 (ubiquitin conjugating enzyme E2 D1)
- UBE2E3 (ubiquitin conjugating enzyme E2 E3)
- UBE2H (ubiquitin conjugating enzyme E2 H)
- UBE2M (ubiquitin conjugating enzyme E2 M)
- UBE3A (ubiquitin protein ligase E3A)
- UBE3C (ubiquitin protein ligase E3C)
- UBE4B (ubiquitination factor E4B)
- UCHL5 (ubiquitin C-terminal hydrolase L5)
- UHRF2 (ubiquitin like with PHD and ring finger domains 2)
- USP14 (ubiquitin specific peptidase 14)
- USP18 (ubiquitin specific peptidase 18)
- USP21 (ubiquitin specific peptidase 21)
- USP25 (ubiquitin specific peptidase 25)
- USP34 (ubiquitin specific peptidase 34)
- USP40 (ubiquitin specific peptidase 40)
- USP45 (ubiquitin specific peptidase 45)
- USP46 (ubiquitin specific peptidase 46)
- USP53 (ubiquitin specific peptidase 53)
- ZMYND11 (zinc finger MYND-type containing 11)

Study: PMID:19286929
Link: http://genesigdb.org/genesigdb/signaturedetail.jsp?signatureId=19286929-SuppTable2g
